microRNA set: L-fucose catabolic process
Species: Homo sapiens
Database: miEAA, miRPathDB GO Biological process mature

microRNAs (1):
hsa-miR-5681a
